Organism: Drosophila melanogaster
Source: FlyEnrichr library GO Biological Process 2018
Set type: genes annotated to a Gene Ontology biological process

Genes (34):
AdamTS-B, aos, Bap170, Cbl, Chmp1, drk, ed, Fak, Fas2, geminin, Gug, hppy, Hrs, kek1, lsn, Pi3K92E, Ptp61F, Ptpmeg, pum, rho-5, rno, shrb, sl, Socs36E, Src42A,
Stam, sty, Sulf1, tay, Vav, Vps2, Vps20, Vps25, Vps28

Set: negative regulation of epidermal growth factor receptor signaling pathway (GO:0042059)
